Disease: retinal macular dystrophy 2
Species: Xenopus tropicalis
Database: Alliance of Genome Resources disease annotations
Description: A retinal macular dystrophy characterized by slowly progressive ''bull's eye'' maculopathy, mild visual impairment, and central scotomata that has material basis in heterozygous mutation in the PROM1 gene on chromosome 4p15.32.
Identifier: DOID:0070517
Synonyms: MCDR2; retinal macular dystrophy type 2
Parent terms: is a retinal macular dystrophy
Evidence codes: IEA electronic annotation

Associated genes (1):
- prom1 (prominin 1): implicated via orthology, IEA based on PROM1 (Hsa)
